Organism: Homo sapiens
Source: Rat Genome Database disease ontology annotations
Evidence codes: EXP inferred from experiment; IAGP association of genotype and phenotype

Genes annotated directly (1):
- RHAG (Rh associated glycoprotein): EXP from CTD; IAGP from ClinVar; IAGP from OMIM; 3 more

Disease: Rh deficiency syndrome
A hemolytic anemia that is characterized by deficiency of Rh antigens, has material basis in homozygous or compound heterozygous mutation in the RHAG gene on chromosome 6p12.
Identifier: DOID:0050641
Synonyms: RH-mod syndrome; RHN; Rh-null disease; RH-NULL HEMOLYTIC ANEMIA, REGULATOR TYPE; Rh-null, regulator type; Rh-null syndrome
Parent terms: is a syndrome; is a hemolytic anemia
